# abnormal chondrocyte morphology

Organism: Mus musculus (genes given as human orthologs)
Source: Harmonizome dataset MPO Gene-Phenotype Associations
Set type: phenotype
Association: gene-phenotype associations from phenotyping studies of knockout mice
Measurement: association by various assays depending on phenotype

any structural anomaly of a polymorphic cell that forms cartilage (Mammalian Phenotype Ontology, MP_0000166)

Genes (69):
ACAN, ACP5, ANKH, ATF2, BMPR1B, CBFB, CCN3, CHSY1, CHUK, COL11A1, COL11A2, COL27A1, COL2A1, COL9A1, COMP, CREB3L2, CYP26B1, DERL2, DISP1, DYM, EGFR, ENPP1, EVC, FGF23, FGFR2,
FGFR3, FLNB, FOSL2, GDF5, GHR, GLI2, GNPTAB, HSPG2, HYAL1, IDUA, IGF1, IHH, IRS1, LRP4, MATN3, MIA, MIA3, MMP14, MSX2, NCDN, NLRP3, NPR2, PAPSS2, PBX1, PHEX,
PKD1, PKDCC, PRG4, PTH1R, PTHLH, ROR2, RUNX2, SHH, SIK3, SLC39A14, SMAD3, SPART, TBX15, TNFSF11, TNS3, TRIP11, TRPS1, VDR, XYLT1

Link: http://www.informatics.jax.org/searches/Phat.cgi?id=MP:0000166
